# Repeated implantation failure

Organism: Homo sapiens
Source: Human Phenotype Ontology gene annotations

Repeated implantation failure refers to a situation in which embryos of good quality fail to implant following several in vitro fertilization (IVF) treatment cycles.

Genes with this phenotype in their diseases (7):
- TUBA1C (tubulin alpha 1c): oocyte/zygote/embryo maturation arrest 24 (OMIM:621232, 2/2)
- NLRP7 (NLR family pyrin domain containing 7): oocyte/zygote/embryo maturation arrest 25 (OMIM:621471, 3/3)
- PABPC1L (poly(A) binding protein cytoplasmic 1 like): oocyte/zygote/embryo maturation arrest 22 (OMIM:621093, 8/8)
- IQCN (IQ motif containing N): spermatogenic failure 78 (OMIM:620170, 2/2)
- ZFP36L2 (ZFP36 like 2 zinc finger CCCH-type): oocyte maturation defect 13 (OMIM:620154, 2/2)
- TUBA4A (tubulin alpha 4a): oocyte/zygote/embryo maturation arrest 23 (OMIM:621231, 7/7)
- REC114 (REC114 meiotic recombination protein): oocyte maturation defect 10 (OMIM:619176, 2/2)

Identifier: HP:0033712
Synonyms: Recurrent implantation failure
Parent terms: is a Abnormal preimplantation embryonic development
